Organism: Mus musculus
Source: miEAA, GO Annotations indirect mature

microRNAs (14):
- mmu-miR-3090-5p
- mmu-miR-29b-3p
- mmu-miR-29a-3p
- mmu-miR-362-3p
- mmu-miR-362-5p
- mmu-miR-346-3p
- mmu-miR-15a-5p
- mmu-miR-494-3p
- mmu-miR-329-3p
- mmu-miR-18a-5p
- mmu-miR-133a-3p
- mmu-miR-466i-3p
- mmu-miR-3065-5p
- mmu-miR-1a-3p

microRNA set: negative regulation of oligodendrocyte apoptotic process (GO:1900142)
